H06I04.1
Caenorhabditis elegans, WormEnrichr library PPI Hubs BioGRID 2018

Set type: interaction partners of the named gene

Genes (10):
eif-3.D par-6 famh-161 zyg-8 ZK849.1 vab-3 pat-12 twnk-1 mig-5 gei-4
